Organism: Homo sapiens
Source: Harmonizome dataset DISEASES Text-mining Gene-Disease Association Evidence Scores
Set type: disease
Association: gene-disease associations from automated text-mining of biomedical literature
Measurement: association by text-mining

Genes (9):
KRT5, KRT14, ERBB2, PTHLH, CD86, F8, CDH1, VEGFA, MIB1

Set: breast squamous cell carcinoma
